mitochondrial DNA depletion syndrome 15
Saccharomyces cerevisiae S288C, Alliance of Genome Resources disease annotations

A mitochondrial DNA depletion syndrome that is characterized by severe intrauterine growth restriction, neonatal-onset hypoglycemia and liver dysfunction, mitochondrial DNA depletion in liver and skeletal muscle, and abnormal mitochondrial morphology observed in skeletal muscle and has material basis in homozygous mutation in the TFAM gene on chromosome 10q21.

Identifier: DOID:0080337
Synonyms: mitochondrial DNA depletion syndrome 15 (hepatocerebral type); MTDPS15; TFAM-related condition
Parent terms: is a autosomal recessive disease; is a mitochondrial DNA depletion syndrome; is a hepatic encephalopathy; is a mitochondrial myopathy
Evidence codes: IEA electronic annotation

Associated genes (2):
- ABF2 (DNA-binding protein ABF2): implicated via orthology, IEA based on TFAM (Dme)
- NHP10 (Nhp10p): implicated via orthology, IEA based on TFAM (Hsa)
